microRNA set: GO0030673 axolemma
Species: Mus musculus
Database: miEAA, miRWalk GO mature

microRNAs (19):
mmu-let-7b-5p, mmu-miR-124-3p, mmu-miR-136-5p, mmu-miR-149-5p, mmu-miR-15a-5p, mmu-miR-17-5p, mmu-miR-181a-5p, mmu-miR-19b-3p, mmu-miR-223-3p, mmu-miR-24-3p, mmu-miR-297a-5p, mmu-miR-301b-3p, mmu-miR-30e-5p, mmu-miR-340-5p, mmu-miR-34b-5p, mmu-miR-425-5p, mmu-miR-541-5p, mmu-miR-7b-5p, mmu-miR-9-5p
